# SM2R.pp

Organism: Caenorhabditis elegans
Source: Alliance of Genome Resources curated wild-type expression

post-embryonic cell of pedigree SM2R.pp

Genes expressed here (1):
- dig-1 (Mesocentin): (Nematoda Life Stage, in situ reporter) PMID:16887823

Identifier: WBbt:0007335
Parent terms: is a post-embryonic cell
